# Tonic Clonic Movements

Organism: Homo sapiens
Source: Harmonizome dataset DisGeNET Gene-Disease Associations
Set type: disease
Association: gene-disease associations curated from genetic association studies
Measurement: genetic association by data aggregation from genome-wide association and other genetic association studies

Genes (18):
- S100A9 (S100 calcium binding protein A9)
- UBE2I (ubiquitin conjugating enzyme E2 I)
- ZNF197 (zinc finger protein 197)
- LAMTOR1 (late endosomal/lysosomal adaptor, MAPK and MTOR activator 1)
- TPPP2 (tubulin polymerization promoting protein family member 2)
- SUB1 (SUB1 regulator of transcription)
- ATRAID (all-trans retinoic acid induced differentiation factor)
- CDKN2A (cyclin dependent kinase inhibitor 2A)
- LAMTOR2 (late endosomal/lysosomal adaptor, MAPK and MTOR activator 2)
- SF3B6 (splicing factor 3b subunit 6)
- RPP14 (ribonuclease P/MRP subunit p14)
- POLE4 (DNA polymerase epsilon 4, accessory subunit)
- CDK2AP2 (cyclin dependent kinase 2 associated protein 2)
- EEF1E1 (eukaryotic translation elongation factor 1 epsilon 1)
- MAFK (MAF bZIP transcription factor K)
- POLD4 (DNA polymerase delta 4, accessory subunit)
- CFL1 (cofilin 1)
- CDKN2C (cyclin dependent kinase inhibitor 2C)

Link: https://www.disgenet.org/browser/0/1/0/C0919909
